# GOBP_REGULATION_OF_MEMBRANE_PERMEABILITY

Organism: Homo sapiens
Source: MSigDB 2026.2.Hs, GO biological process

regulation of membrane permeability

Members (66):
- BOK (BCL2 family apoptosis regulator BOK)
- SLC35F6 (solute carrier family 35 member F6)
- F11R (F11 receptor)
- CLDND1 (claudin domain containing 1)
- PMAIP1 (phorbol-12-myristate-13-acetate-induced protein 1)
- CASP6 (caspase 6)
- ARHGAP11B (Rho GTPase activating protein 11B)
- ATF2 (activating transcription factor 2)
- MIR29B1 (microRNA 29b-1)
- STPG1 (sperm tail PG-rich repeat containing 1)
- LAPTM5 (lysosomal protein transmembrane 5)
- CAMK2A (calcium/calmodulin dependent protein kinase II alpha)
- MIR29C (microRNA 29c)
- HEG1 (heart development protein with EGF like domains 1)
- RASIP1 (Ras interacting protein 1)
- GSK3A (glycogen synthase kinase 3 alpha)
- BCL2L1 (BCL2 like 1)
- ALKBH7 (alkB homolog 7, RNA demethylase)
- SIVA1 (SIVA1 apoptosis inducing factor)
- MUL1 (mitochondrial E3 ubiquitin protein ligase 1)
- CLDN3 (claudin 3)
- MYLK3 (myosin light chain kinase 3)
- PPM1K (protein phosphatase, Mg2+/Mn2+ dependent 1K)
- PDCD6IP (programmed cell death 6 interacting protein)
- HIP1R (huntingtin interacting protein 1 related)
- NOL3 (nucleolar protein 3)
- PPIF (peptidylprolyl isomerase F)
- MPV17L (MPV17 mitochondrial inner membrane protein like)
- MIR142 (microRNA 142)
- MIR17 (microRNA 17)
- GSK3B (glycogen synthase kinase 3 beta)
- BLOC1S2 (biogenesis of lysosomal organelles complex 1 subunit 2)
- JAM3 (junctional adhesion molecule 3)
- SLC25A31 (solute carrier family 25 member 31)
- MIR146A (microRNA 146a)
- BAD (BCL2 associated agonist of cell death)
- LAPTM4A (lysosomal protein transmembrane 4 alpha)
- RHOT2 (ras homolog family member T2)
- TMIGD1 (transmembrane and immunoglobulin domain containing 1)
- THEM4 (thioesterase superfamily member 4)
- SLC25A5 (solute carrier family 25 member 5)
- MIR29A (microRNA 29a)
- BNIP3L (BCL2 interacting protein 3 like)
- FZD9 (frizzled class receptor 9)
- SLC25A6 (solute carrier family 25 member 6)
- SLC9A1 (solute carrier family 9 member A1)
- LAPTM4B (lysosomal protein transmembrane 4 beta)
- HSPA1A (heat shock protein family A (Hsp70) member 1A)
- ACAA2 (acetyl-CoA acyltransferase 2)
- APOLD1 (apolipoprotein L domain containing 1)
- SLC25A4 (solute carrier family 25 member 4)
- RHOT1 (ras homolog family member T1)
- BNIP3 (BCL2 interacting protein 3)
- DEFA5 (defensin alpha 5)
- STAT3 (signal transducer and activator of transcription 3)
- TMEM14A (transmembrane protein 14A)
- BAK1 (BCL2 antagonist/killer 1)
- LRRK2 (leucine rich repeat kinase 2)
- VDAC2 (voltage dependent anion channel 2)
- RTL10 (retrotransposon Gag like 10)
- ZNF205 (zinc finger protein 205)
- TJP2 (tight junction protein 2)
- BCL2 (BCL2 apoptosis regulator)
- SPG7 (SPG7 matrix AAA peptidase subunit, paraplegin)
- NAIF1 (nuclear apoptosis inducing factor 1)
- TMEM102 (transmembrane protein 102)

Exact source: GO:0090559
